# negative regulation of protein refolding

Organism: Bos taurus
Source: Gene Ontology annotations
Aspect: biological process
Evidence codes: IEA electronic annotation

Any process that decreases the rate, frequency, or extent of protein refolding. Protein refolding is the process carried out by a cell that restores the biological activity of an unfolded or misfolded protein, using helper proteins such as chaperones.

Genes annotated directly (1):
- SNRNP70 (small nuclear ribonucleoprotein U1 subunit 70): involved in, IEA

Identifier: GO:0061084
Parent terms: is a regulation of protein refolding; is a negative regulation of protein folding
Regulates: negatively regulates protein refolding
